# glial cell projection (GO:0097386)

Organism: Mus musculus
Source: miEAA, GO Annotations indirect mature

microRNAs (41):
mmu-miR-340-5p, mmu-miR-9-5p, mmu-miR-1950, mmu-let-7b-5p, mmu-miR-7b-5p, mmu-miR-149-5p, mmu-miR-541-5p, mmu-miR-3470a, mmu-miR-324-3p, mmu-miR-124-3p, mmu-miR-3074-5p, mmu-miR-362-5p, mmu-miR-3473c, mmu-miR-190a-5p, mmu-miR-363-5p, mmu-miR-345-3p, mmu-miR-223-3p, mmu-miR-1954, mmu-miR-3100-5p, mmu-miR-450b-3p, mmu-miR-3087-3p, mmu-miR-129-5p, mmu-miR-15a-5p, mmu-miR-155-5p, mmu-miR-3064-5p,
mmu-miR-337-3p, mmu-miR-136-5p, mmu-miR-24-3p, mmu-miR-26a-5p, mmu-miR-132-3p, mmu-miR-669n, mmu-miR-3093-5p, mmu-miR-343, mmu-miR-669c-5p, mmu-miR-3085-3p, mmu-miR-1892, mmu-miR-1896, mmu-miR-495-3p, mmu-miR-758-3p, mmu-miR-301b-3p, mmu-miR-1192
